Compound: Bromocresol green
Species: Homo sapiens
Database: DSigDB
Evidence: text mining of abstracts

Genes named with it (12):
- ALB (albumin): PMID 19702665, 19702665, 20678663, 23808463, 23808463, 21274599
- CD4 (CD4 molecule): PMID 24572168, 21694502, 24313934, 23949244, 20127220, 22360290
- HPD (4-hydroxyphenylpyruvate dioxygenase): PMID 20487645, 24909275, 22010821, 20391027, 20708695, 20507734
- IFNG (interferon gamma): PMID 21034583, 22077219, 22752530, 21554229, 21802025, 20448220
- IL10 (interleukin 10): PMID 22878932, 21406169, 20977501, 22736333, 20483754, 21575604
- IL2 (interleukin 2): PMID 21334346, 21334346, 22968459, 24250805, 20105083, 20507734
- IL4 (interleukin 4): PMID 21129268, 20105083, 22552442, 24370734, 23539001, 24337259
- IL6 (interleukin 6): PMID 20105083, 24663056, 23528477, 21447195, 21447195, 19272796
- NELFCD (negative elongation factor complex member C/D): PMID 23181987, 21676888, 20977501, 21172388, 19805481, 22968459
- TNF (tumor necrosis factor): PMID 23132493, 21745518, 20105083, 20299042, 20205607, 23547143
- TP53 (tumor protein p53): PMID 21790859, 24339541, 21782482, 22189739, 22709446
- ZNF77 (zinc finger protein 77): PMID 20018352, 23025650, 20478593, 23789613, 23633629
